Organism: Mus musculus
Source: miEAA, GO Annotations indirect mature

microRNAs (4):
- mmu-miR-124-3p
- mmu-miR-135a-2-3p
- mmu-miR-155-5p
- mmu-miR-17-5p

microRNA set: regulation of steroid metabolic process (GO:0019218)
